# NONMMUG031736

Organism: Mus musculus
Source: miEAA, NPInter mature

microRNAs (8):
mmu-miR-128-3p mmu-miR-136-5p mmu-miR-290a-5p mmu-miR-292a-5p mmu-miR-293-5p mmu-miR-362-5p mmu-miR-544-5p mmu-miR-670-3p
